# Sec24a

Organism: Mus musculus
Source: miEAA, miRTarBase mature

microRNAs (4):
mmu-miR-3060-3p, mmu-miR-15a-5p, mmu-miR-743a-3p, mmu-miR-743b-3p
